response to pain
Bos taurus, Gene Ontology annotations

Any process that results in a change in state or activity of a cell or an organism (in terms of movement, secretion, enzyme production, gene expression, etc.) as a result of a pain stimulus. Pain stimuli cause activation of nociceptors, peripheral receptors for pain, include receptors which are sensitive to painful mechanical stimuli, extreme heat or cold, and chemical stimuli.

Identifier: GO:0048265
Synonyms: physiological response to pain
Parent terms: is a multicellular organismal response to stress
Child terms with annotated genes: behavioral response to pain (9)
Aspect: biological process
Evidence codes: IEA electronic annotation; ISS sequence or structural similarity

Genes annotated directly (5):
- PRKCG (protein kinase C gamma): involved in, ISS
- RET (ret proto-oncogene): involved in, IEA
- TMEM45B (transmembrane protein 45B): involved in, ISS
- SCN11A (sodium voltage-gated channel alpha subunit 11): involved in, IEA
- TAC1 (tachykinin precursor 1): involved in, ISS

Further genes annotated to more specific terms (8):
AKT1 LPAR5 MTOR SCN10A SCN2A SLC45A4 THBS1 THBS4
